GO term: transmitter-gated monoatomic ion channel activity involved in regulation of postsynaptic membrane potential
Species: Rattus norvegicus
Database: Gene Ontology annotations
Description: Any transmitter-gated ion channel activity that is involved in regulation of postsynaptic membrane potential.
Identifier: GO:1904315
Parent terms: is a transmitter-gated monoatomic ion channel activity
Child terms with annotated genes: acetylcholine-gated monoatomic cation-selective channel activity (16)
Aspect: molecular function
Evidence codes: EXP inferred from experiment; IBA biological aspect of ancestor; IDA direct assay; IEA electronic annotation; IMP mutant phenotype; ISO sequence orthology

Genes annotated directly (17):
- Grin2b (glutamate ionotropic receptor NMDA type subunit 2B): enables, IDA (occurs in glutamatergic synapse; occurs in hippocampal formation) PMID:12160751; IMP (occurs in glutamatergic synapse; occurs in hippocampal formation) PMID:12160751; IBA
- Gria1 (glutamate ionotropic receptor AMPA type subunit 1): enables, IDA (occurs in glutamatergic synapse; occurs in hippocampal formation) PMID:10731148; IMP (occurs in glutamatergic synapse; occurs in hippocampal formation) PMID:10731148; IBA; ISO
- Grin1 (glutamate ionotropic receptor NMDA type subunit 1): enables, IDA (occurs in glutamatergic synapse; occurs in hippocampal formation) PMID:12160751; IMP (occurs in glutamatergic synapse; occurs in hippocampal formation) PMID:12160751
- Gria2 (glutamate ionotropic receptor AMPA type subunit 2): enables, IDA (occurs in Schaffer collateral - CA1 synapse) PMID:11348590; IMP (occurs in Schaffer collateral - CA1 synapse) PMID:11348590; IBA; ISO
- Gabre (gamma-aminobutyric acid type A receptor subunit epsilon): enables, EXP (occurs in GABA-ergic synapse; occurs in pons) PMID:19625540; IDA (occurs in GABA-ergic synapse; occurs in pons) PMID:19625540; IBA
- Gabra5 (gamma-aminobutyric acid type A receptor subunit alpha 5): enables, EXP (occurs in GABA-ergic synapse; occurs in neocortex) PMID:17951598; IDA (occurs in GABA-ergic synapse; occurs in neocortex) PMID:17951598; IBA
- Gabrb1 (gamma-aminobutyric acid type A receptor subunit beta1): enables, EXP (occurs in GABA-ergic synapse; occurs in dorsal plus ventral thalamus) PMID:16469775; IDA (occurs in GABA-ergic synapse; occurs in dorsal plus ventral thalamus) PMID:16469775
- Chrna7 (cholinergic receptor nicotinic alpha 7 subunit): enables, EXP (occurs in cholinergic synapse; occurs in striatum) PMID:15044058; IDA (occurs in cholinergic synapse; occurs in striatum) PMID:15044058
- Chrna4 (cholinergic receptor nicotinic alpha 4 subunit): enables, EXP (occurs in cholinergic synapse; occurs in striatum) PMID:15044058; IDA (occurs in cholinergic synapse; occurs in striatum) PMID:15044058
- Chrna9 (cholinergic receptor nicotinic alpha 9 subunit): enables, EXP (occurs in cholinergic synapse; occurs in cochlea) PMID:10875922; IDA (occurs in cholinergic synapse; occurs in cochlea) PMID:10875922
- Grin2d (glutamate ionotropic receptor NMDA type subunit 2D): enables, EXP (occurs in glutamatergic synapse; occurs in hippocampal formation) PMID:18987204; IDA (occurs in glutamatergic synapse; occurs in hippocampal formation) PMID:18987204; IBA
- Gabra3 (gamma-aminobutyric acid type A receptor subunit alpha 3): enables, EXP (occurs in GABA-ergic synapse; occurs in dorsal plus ventral thalamus) PMID:22539847; IDA (occurs in GABA-ergic synapse; occurs in dorsal plus ventral thalamus) PMID:22539847; IBA; ISO
- Chrna10 (cholinergic receptor nicotinic alpha 10 subunit): enables, IDA (occurs in cholinergic synapse; occurs in cochlea) PMID:11248107; IMP (occurs in cholinergic synapse; occurs in cochlea) PMID:11248107
- Gabrr2 (gamma-aminobutyric acid type A receptor subunit rho 2): enables, EXP (occurs in GABA-ergic synapse; occurs in hippocampal formation) PMID:16420458; IDA (occurs in GABA-ergic synapse; occurs in hippocampal formation) PMID:16420458
- Grin2a (glutamate ionotropic receptor NMDA type subunit 2A): enables, IDA (occurs in glutamatergic synapse; occurs in hippocampal formation) PMID:12160751; IMP (occurs in glutamatergic synapse; occurs in hippocampal formation) PMID:12160751; IBA
- Chrnb2 (cholinergic receptor nicotinic beta 2 subunit): enables, EXP (occurs in cholinergic synapse; occurs in striatum) PMID:15044058; IDA (occurs in cholinergic synapse; occurs in striatum) PMID:15044058; ISO
- Gabra4 (gamma-aminobutyric acid type A receptor subunit alpha 4): enables, EXP (occurs in GABA-ergic synapse; occurs in hippocampal formation) PMID:16467523; IDA (occurs in GABA-ergic synapse; occurs in hippocampal formation) PMID:16467523; IBA

Genes annotated directly: enables, ISO (7):
- Chrna3 (cholinergic receptor nicotinic alpha 3 subunit)
- Chrnb4 (cholinergic receptor nicotinic beta 4 subunit)
- Chrne (cholinergic receptor nicotinic epsilon subunit)
- Gabrb2 (gamma-aminobutyric acid type A receptor subunit beta 2)
- Gabrb3 (gamma-aminobutyric acid type A receptor subunit beta 3)
- Glra1 (glycine receptor, alpha 1)
- Glra2 (glycine receptor, alpha 2)

Genes annotated directly: enables, IEA; ISO (5):
- Chrna1 (cholinergic receptor nicotinic alpha 1 subunit)
- Chrnb1 (cholinergic receptor nicotinic beta 1 subunit)
- Chrnd (cholinergic receptor nicotinic delta subunit)
- Gabrd (gamma-aminobutyric acid type A receptor subunit delta)
- Glrb (glycine receptor, beta)

Genes annotated directly: enables, IBA (5):
Grik1 Grin3b Grik4 Gabrg1 Grik3

Genes annotated directly: enables, IBA; IEA; ISO (5):
- Grid2 (glutamate ionotropic receptor delta type subunit 2)
- Grin3a (glutamate ionotropic receptor NMDA type subunit 3A)
- Grid1 (glutamate ionotropic receptor delta type subunit 1)
- Gabrg3 (gamma-aminobutyric acid type A receptor subunit gamma 3)
- Grik2 (glutamate ionotropic receptor kainate type subunit 2)

Genes annotated directly: enables, IBA; ISO (8):
Grin2c, Grik5, Gabrg2, Gabra2, Gabra1, Gria4, Gria3, Gabra6

Further genes annotated to more specific terms (5):
Chrna5, Chrnb3, Chrna2, Chrna6, Chrng
